Organism: Mus musculus
Source: UniBind robust binding sites (part 1 of 4)
Method: ChIP-seq peaks with a well-placed motif match, within 1000 bases of a transcription start site; from most of the collection's experiments

Genes with a site, most supported first (9998):
Tcea1, Pcmtd1, Ogfrl1, Lmbrd1, Mir5103, ENSMUSG00000102336, Uggt1, Neurl3, Arid5a, Cox5b, Inpp4a, Unc50, Coa5, Mrpl30, Mitd1, Cnot11, Rnf149, 1700066B17Rik, Map4k4, Il1r1, Il18rap, Tpp2, Gm31812, Hibch, Sf3b1,
Hspd1, Hspe1, Casp8, Fzd7, Gm28411, Cd28, Gm28981, Idh1, Pikfyve, Bard1, Atic, ENSMUSG00000093956, Arpc2, Gm29358, Slc11a1, Cnppd1, Retreg2, Speg, Cul3, Dock10, Mir6353, Pid1, 9930111H07Rik, Gm37914, Gigyf2,
Ugt1a7c, Gm15373, Hjurp, Gm38130, Sh3bp4, ENSMUSG00000088371, ENSMUSG00000101662, Gm28199, Lrrfip1, Ube2f, Asb1, Dusp28, Dtymk, Macir, Pam, Zcchc2, Gm7160, ENSMUSG00000100247, Vps4b, Serpinb12, Steap3, Insig2, Gm37174, Actr3, Slc35f5,
Gm37510, Ikbke, ENSMUSG00000099959, Ctse, Rab7b, Slc41a1, F730311O21Rik, Ppp1r15b, Gm26616, Gm38140, Adipor1, Ppp1r12b, ENSMUSG00000097113, Gm28556, Dennd1b, Gm37423, Rgs18, ENSMUSG00000077516, Gm9687, Ptgs2os2, Tpr, Odr4, Ncf2, Smg7, Lamc1,
Rnasel, Gm9530, Tor3a, ENSMUSG00000049881, Rasal2, Rc3h1, Prdx6, Mpc2, Dcaf6, Creg1, Pou2f1, Gm26665, Tada1, Uap1, Gm37748, Fcrlb, Fcgr2b, Fcgr3, Cfap126, Dedd, Arhgap30, Cd244a, Igsf8, Slamf9, ENSMUSG00000104351,
4933439K11Rik, Ifi207, Ifi204, Ifi211, Or10aa1, Drc8, Itpkb, ENSMUSG00000055676, Tmem63a, Degs1, Capn2, Gm37542, Tlr5, Gm37800, Gm38358, Rab3gap2, Eprs1, ENSMUSG00000097261, Atf3, D730003I15Rik, Gm37074, A130010J15Rik, Gm32250, Mthfd1l, Mtrf1l,
Ppil4, Ginm1, Gm48614, Rab32, ENSMUSG00000019865, Vta1, Tnfaip3, Ahi1, ENSMUSG00000097705, ENSMUSG00000097352, Tbpl1, Rps12, Gm23130, Gm40614, Stx7, Med23, Mir6905, Arhgap18, Hint3, Tspyl1, ENSMUSG00000097742, Ostm1, ENSMUSG00000111171, Atg5, Gm48065,
ENSMUSG00000112212, Gm49339, Lilrb4b, Mcm9, Ranbp2, Septin10, Sowahc, Vsir, Gm36750, Eif4ebp2, Sar1a, ENSMUSG00000112581, Vps26a, Ddx50, Herc4, ENSMUSG00000045391, 1110002J07Rik, Gm26576, Gm46234, Snrpd3, Gucd1, Gstt2, Itgb2, Trpm2, ENSMUSG00000112433,
Cstb, Pdxk, ENSMUSG00000112623, Rnf126, Ptbp1, E130317F20Rik, Sbno2, Atp5f1d, Gamt, Adat3, Scamp4, Csnk1g2, Btbd2, Ap3d1, Dot1l, Sf3a2, Plekhj1, Timm13, Zbtb7a, Tektip1, Fzr1, Nfic, Glt8d2, Txnrd1, Gm38560,
Gm4799, Nopchap1, Appl2, Ric8b, Rtcb, ENSMUSG00000054027, Gm48195, Slc17a8, Gm32468, Gm17745, Tmcc3, Ube2n, Btg1, Gm34574, Dusp6, Gm34921, ENSMUSG00000090665, ENSMUSG00000112082, Gm34983, Gm48851, Osbpl8, Krr1, Rab21, ENSMUSG00000112301, Cct2,
Lyz2, Nup107, Gm4065, ENSMUSG00000112716, ENSMUSG00000112539, Ppm1h, Mir8104, Cdk4, B4galnt1, Mbd6, ENSMUSG00000092593, Ddit3, ENSMUSG00000092384, LOC139637967, Mars1, Inhbe, ENSMUSG00000086499, Naca, Il23a, Pan2, Myl6b, Rnf185, 8430429K09Rik, Ap1b1, Znrf3,
Urgcp, Ube2d-ps, Dbnl, Ykt6, Zmiz2, Ccm2, Plek, Spred2, Actr2, Rab1a, ENSMUSG00000093168, Cct4, Rel, Rtn4, Gm12094, Eml6, Stk10, Lcp2, Rars1, Gm12148, Ublcp1, Med7, Havcr2, Trim41, Ifi47,
Zfp62, Mgat1, Gm26542, Hspa4, Slc22a4, Fnip1, Rapgef6, G3bp1, Nlrp3, 4930412M03Rik, Top3a, Smcr8, Map2k3os, Aldh3a2, Mapk7, Specc1, Zswim7, Ttc19, Trpv2, Trim16, Gas7, Pik3r6, Ndel1, Per1, Cntrob,
Trappc1, Cd68, Eif4a1, Tnfsfm13, Tnfsf12, Polr2a, Kctd11, Eif5a, Ctdnep1, Elp5, ENSMUSG00000105100, Phf23, Dvl2, Slc25a11, Rnf167, Pfn1, Scimp, Derl2, Mis12, Nlrp1a, Nlrp1b, Nlrp1c-ps, Mnt, ENSMUSG00000109715, Inpp5k,
Crk, Gosr1, Myo18a, Phf12, Ift20, Tnfaip1, Lgals9, Evi2b, ENSMUSG00000070354, Evi2a, Adap2os, Ccl2, Rffl, Slfn5, Slfn10, Slfn2, Gm48467, Pex12, Ccl9, Ccl3, Wfdc17, Dhrs11, 4930502E09Rik, Vmp1, Ptrh2,
Cltc, Mtmr4, Supt4a, Mir142b, Mir142, Trim25, Mmd, Nme1, Nme1-nme2, Spag9, Gm11541, Spop, Zfp652, Zfp652os, Phospho1, ENSMUSG00000085578, 4833417C18Rik, Gm11537, Snx11, Tbkbp1, Mrpl45, Snora21, Rpl23, Gm22059, Nr1d1,
Gm12359, Casc3, Eif1, Nkiras2, Dhx58, ENSMUSG00000064702, Dhx8, Dusp3, Cfap97d1, Hdac5, Mir8101, Dcakd, Hexim1, Hexim2, Gosr2, C130046K22Rik, ENSMUSG00000106014, Ddx42, Ccdc47, Smarcd2, Pecam1, Milr1, Polg2, Ddx5, Gm11722,
Gna13, Gm11696, ENSMUSG00000045065, Amz2, Arsg, Slc16a6, Cdc42ep4, Cd300a, Cd300ld, Cd300ld3, Cd300lf, Nat9, Fdxr, Trim80, Grb2, H3f3b, Trim47, Trim65, Ubald2, Jmjd6, Mettl23, Mfsd11, Srsf2, Sec14l1, Gm11729,
Tnrc6c, Tmc6, Tmc8, Birc5, Socs3, Pgs1, Cyth1, Usp36, Cant1, Eif4a3, Sgsh, Slc26a11, Aatk, Wdr45b, Tbcd, Metrnl, Asxl2, 1110002L01Rik, Dnmt3aos, Cenpo, Ptrhd1, Atad2b, Odc1, Id2, ENSMUSG00000113745,
Cbll1, Pik3cg, ENSMUSG00000112865, ENSMUSG00000112171, Nampt, Sypl1, 4933406C10Rik, 9130015A21Rik, Ifrd1, Gm7008, Mir1938, Prorp, Psma6, Nfkbia, Sec23a, Klhl28, Togaram1, Rps29, ENSMUSG00000099021, ENSMUSG00000105788, ENSMUSG00000106279, 9330151L19Rik, Gm49383, ENSMUSG00000099250, ENSMUSG00000105145,
ENSMUSG00000105398, Pygl, F730035M05Rik, Psma3, Pcnx4, Hif1a, Snapc1, Gm39473, Wdr89, Tmem229b, Zfp36l1, Dcaf5, Susd6, Gm47941, Med6, Gm49654, Zfyve1, Rbm25, Riox1, Gm26571, Gm47943, ENSMUSG00000113776, Ptgr2, Nek9, Gpatch2l,
Irf2bpl, Gtf2a1, Gm47196, Nrde2, Gm10433, Gm48296, Dglucy, Gm25203, Rin3, Atg2b, Gskip, Cinp, Gm48405, Tecpr2, ENSMUSG00000097081, Eif5, Tmem179, Adss1, Ighv1-47, Ighv8-6, ENSMUSG00000094787, Ighv1-58, ENSMUSG00000106325, Ighv8-13, ENSMUSG00000106599,
Ighv1-77, Esyt2, Gm48079, ENSMUSG00000053499, Pfkp, Gtpbp4, Mplkip, Sugct, Cdk13, Stard3nl, Gm42683, Aoah, H4c2, ENSMUSG00000075029, ENSMUSG00000085603, Gmds, ENSMUSG00000113965, Wrnip1, Serpinb9, Nqo2, Tubb2a, Prpf4b, ENSMUSG00000113170, Gm48703, Fars2,
Lyrm4, ENSMUSG00000100932, Tmem170b, Ranbp9, Mcur1, Gm34084, Mylip, Gm47460, Card19, Fgd3, Ippk, Sema4d, Sptlc1, Gm16578, Hk3, B4galt7, Hnrnpk, Rmi1, ENSMUSG00000021557, Naa35, Isca1, ENSMUSG00000089875, Tut7, ENSMUSG00000114354, Ctla2b,
Gm49392, ENSMUSG00000113257, Gm47586, Gm47603, Gm47602, Clptm1l, Exoc3, Cast, Rfesd, Mctp1, Arrdc3, ENSMUSG00000089827, ENSMUSG00000114554, 9330111N05Rik, Gm4211, Ccnh, Rasa1, Tent2, Homer1, Gm5086, ENSMUSG00000114414, Ptcd2, Mrps27, Rad17, ENSMUSG00000052293,
ENSMUSG00000078941, Gm41043, Cd180, Erbin, Dimt1, Zswim6, Smim15, Pde4d, ENSMUSG00000114307, Gm38397, Gpbp1, Ankrd55, Mtrex, Dhx29, Mrps30, ENSMUSG00000097411, Gm48300, Il3ra, Slc4a7, Nr1d2, Ecd, Fam149b, Anxa7, Ndst2, ENSMUSG00000114352,
Gm26660, Arf4, ENSMUSG00000090861, Selenok, Dcp1a, Capn7, Ankrd28, Dph3, Oxnad1, Ncoa4, Tmem273, Wdfy4, Gm49029, Arhgap22, Glud1, Shld2, Psmc6, Gmfb, Gm18811, Wdhd1, Socs4, Gm49150, Lgals3, Ap5m1, Exoc5,
Parp2, Rpph1, Pip4p1, Tox4, Rab2b, Dad1, Abhd4, Mrpl52, ENSMUSG00000100162, Pck2, Rnf31, Psme2, Ipo4, Tinf2, Gm49067, Nup58, Arl11, Dleu2, Ints6, Wdfy2, Mir8098, Mir6541, Ptk2b, ENSMUSG00000114618, Adra1a,
Bnip3l, ENSMUSG00000114446, Bin3, Sorbs3, Nudt18, Dok2, Gm49293, Med4, Esd, Gm49200, Gtf2f2, Akap11, Rgcc, Kbtbd7, Wbp4, Elf1, Mir5130, Kctd12, ENSMUSG00000114980, 4930432J09Rik, Ipo5, Gm49031, Pcca, Selenop, Rimoc1,
Gm2093, Oxct1, ENSMUSG00000087221, Rpl37, ENSMUSG00000114998, Gm20957, Nup155, Il7r, Sub1, Zfp622, Rpl30, ENSMUSG00000115685, Pabpc1, Klf10, Gm49077, 2310043O21Rik, ENSMUSG00000115547, Slc25a32, Dcaf13, ENSMUSG00000115230, Oxr1, Derl1, Ndufb9, Tatdn1, Washc5,
Nsmce2, Trib1, Gm19510, ENSMUSG00000098308, Sla, St3gal1, Zfat, Trappc9, Slc45a4, Plec, Hgh1, Dgat1, Fbxl6, Slc52a2, Ppp1r16a, Gpt, Zfp7, Gm49527, Eif3d, Ncf4, Csf2rb2, Csf2rb, Cyth4, Gcat, Eif3l,
Pla2g6, Pdgfb, Mief1, Atf4, Rps19bp1, Gm23220, Enthd1, Mrtfa, Ccdc134, Nfam1, Serhl, 5031439G07Rik, Siral2, Gm22818, Zbed4, Creld2, Alg12, Pim3, Mir6958, Abcd2, Gm49173, Vdr, Ccnt1, Spmip11, Tuba1c,
Mcrs1, 1700120C14Rik, Tmt1a, Gm5475, Cela1, Soat2, Slc61a1, Aaas, Gm36246, D930007P13Rik, Gpr84, Nckap1l, Naa60, Gm20695, ENSMUSG00000085048, Anks3, Dnaaf8, Gm25805, Hapstr1, Nubp1, ENSMUSG00000093897, Litaf, Txndc11, Gspt1, Mir1945,
Marf1, Mir484, Gm49517, Cebpd, Gm18334, Ranbp1, Trmt2a, ENSMUSG00000087556, Eif2b5, Magef1, Vps8, Map3k13, 1300002E11Rik, Senp2, Eif4a2, Rtp4, Lpp, Atp13a3, Acap2, ENSMUSG00000116946, Nrros, Tm4sf19, Dynlt2b, Heg1, Itgb5,
Slc49a4, Hspbap1, Hcls1, Cox17, ENSMUSG00000095464, Pla1a, Adprh, ENSMUSG00000097576, Gm9968, Naa50, Cd200r4, Ift57, Cd47, Samsn1, Gm11146, D16Ertd472e, Mrpl39, Gabpa, Atp5pf, Gm10791, Gm49226, Bach1, Gm49704, Scaf4, ENSMUSG00000116582,
Synj1, A930006K02Rik, Gm49625, Ifnar1, Mir6367, Ifngr2, Rcan1, Runx1, Gm49723, Dop1b, Morc3, ENSMUSG00000116927, Vps26c, 1600002D24Rik, B230307C23Rik, ENSMUSG00000097874, Gm21926, Scaf8, 3300005D01Rik, Synj2, Ezr, Tagap, Agpat4, Mrpl18, Tcp1,
ENSMUSG00000085705, Wdr27, 1600012H06Rik, Fam120b, Tbp, Psmb1, Riok2, Gm53028, Lix1, Lnpep, Gm50433, Prss30, Prss22, Amdhd2, Msrb1, ENSMUSG00000118107, Gm50275, Atp6v0e, Zbtb9, Gm50253, Itpr3, Hmga1, Gm49774, Snrpc, Mapk14,
Stk38, ENSMUSG00000117007, Rab44, BC004004, Gm36199, ENSMUSG00000117575, Myo1f, Hnrnpm, Rab11b, ENSMUSG00000090952, Kifc1, Rps18, Vps52, H2-K2, Brd2, Gm50336, H2-DMb2, Stk19-ps1, Zbtb12, ENSMUSG00000096022, Bag6, H2-Q4, ENSMUSG00000079505, H2-Q7, Ier3,
Flot1, Mdc1, Atat1, Trim26, Ppp1r11, ENSMUSG00000092556, Cenpq, Mmut, ENSMUSG00000089849, Nfkbie, Slc35b2, Hsp90ab1, Pex6, Cnpy3, Ccnd3, Tomm6, Tomm6os, Trem3, Trem2, Nfya, Oard1, Mocs1, Gm20540, Tbc1d5, Rab5a,
Kat2b, Ebi3, Sema6b, Dpp9, Ticam1, Safb2, Safb, Tnfsf14, Adgre1, Fer, Gm17133, Vapa, Tgif1, Myl12a, Gm49909, Wdr43, ENSMUSG00000117637, Nlrc4, Gm31645, Birc6, Gm50020, Fez2, Strn, Cdkl4, Rhoq,
Gm22542, Crem, Ccny, Mib1, Riok3, Rmc1, ENSMUSG00000117573, Osbpl1a, Trappc8, Mapre2, Zfp35, Zfp24, Bin1, Wdr36, Srp19, Fam13b, Etf1, Sil1, Gm50149, Matr3, Cd14, Tmco6, Diaph1, Arap3, Prelid2,
Trim36, ENSMUSG00000103616, ENSMUSG00000088804, Tmed7, Eif1a, Cep120, Zfp608, Phax, Aldh7a1, Smim3, Csf1r, Txnl1, Malt1, Oacyl, Impa2, Seh1l, Gm26910, Rnmt, Mims1, Tcf4, ENSMUSG00000076229, ENSMUSG00000117754, Ier3ip1, ENSMUSG00000117732, F830208F22Rik,
Slc66a2, Ctdp1, Gm30889, Zfp516, Cndp2, Tcirg1, Ndufs8, Gm50327, Ndufv1, Cdk2ap2, Aip, Clcf1, ENSMUSG00000117873, Pold4, Mir6985, Gm54420, Cfl1, Rela, Malat1, Gm37376, Slc25a45, Ehd1, Gm14963, Gm50151, Esrra,
Fermt3, Naa40, Rtn3, Slc3a2, Gm25855, ENSMUSG00000108414, Ubxn1, Eef1g, Gm50343, Mir6993, Slc15a3, ENSMUSG00000118027, Ms4a7, ENSMUSG00000100529, Ms4a6d, Mpeg1, Fam111a, Zfp91, Lpxn, Gm44505, Gcnt1, C730002L08Rik, ENSMUSG00000118047, 1110059E24Rik, Abhd17b,
Klf9, Smarca2, Pum3, Jak2, ENSMUSG00000114443, Lipn, Ifit3b, Cpeb3, Hhex, Sorbs1, Blnk, Pgam1, Mms19, Ubtd1, Zfyve27, Cutc, Cox15, Dnmbp, Scd4, Slf2, Mrpl43, Twnk, ENSMUSG00000117848, Kazald1, Oga,
Ldb1, Nolc1, Nfkb2, Nt5c2, Add3, ENSMUSG00000118369, ENSMUSG00000097636, Dusp5, Gm50394, Shoc2, Bbip1, Cacul1, ENSMUSG00000092655, ENSMUSG00000117790, Nmt2, Fam107b, Frmd4a, Camk1d, Gm37851, Ankrd16, Fbh1, Mindy3, Arl5b, Nsun6, 4930447M23Rik,
Otud1, Apbb1ip, Pdss1, ENSMUSG00000069136, Abi1, Acbd5, Il1rn, Gm38383, Tor4a, Uap1l1, Paxx, Card9, Adamts13, AA645442, Ralgds, Spaca9, Setx, ENSMUSG00000048316, Zer1, Lrrc8a, ENSMUSG00000100747, ENSMUSG00000075416, Tor1b, St6galnac6, Lrsam1,
Mapkap1, Gm13556, Gm25081, ENSMUSG00000108210, Arpc5l, Golga1, Qtman, Gm13467, Gm13470, Gm13481, Orc4, Mbd5, Gpd2, ENSMUSG00000054181, Cytip, Acvr1, Upp2, Wdsub1, Cd302, Rbms1, Tank, Cers6, Dhrs9, Scrn3, Cirsr,
ENSMUSG00000086546, Gpr155, ENSMUSG00000087176, Wipf1, Hnrnpa3, Gm24574, ENSMUSG00000086813, Sestd1, Itga4, Itgav, Calcrl, Celf1, Slc39a13, Spi1, Dgkz, Pex16, ENSMUSG00000085261, Cd82, Accs, Alkbh3os1, Gm10800, Lmo2, Cstf3, Arl14ep, Kif18a,
Fmn1, ENSMUSG00000085448, Aqr, Bmf, Vps18, Ino80, Chp1, Exd1, Tmem87a, Ganc, Zfp106, Pdia3, Catsper2, Serf2, Mfap1b, Spg11, Atp8b4, Sppl2a, Dusp2, Morrbid, Chchd5, ENSMUSG00000103532, Il1b, ENSMUSG00000086637, Sirpa,
Siglec1, Ap5s1, ENSMUSG00000082044, Rnf24, Pcna, ENSMUSG00000087377, AU019990, Shld1, Gm14120, Cst3, Fkbp1a, ENSMUSG00000087433, Fam110a, Srxn1, Csnk2a1, Kif3b, Cbfa2t2, E2f1, Mmp24os1, Phf20, Dlgap4, Rab5if, Manbal, Blcap, Ralgapb,
Mafb, Gm14221, Top1, Oser1, ENSMUSG00000099632, Ttpal, Serinc3, 0610039K10Rik, Ywhab, Stk4, Pigt, Ctsa, Neurl2, Elmo2, Zmynd8, ENSMUSG00000085129, Prex1, Arfgef2, ENSMUSG00000083436, Gm14321, ENSMUSG00000087684, Rtf2, LOC118568483, Osbpl2, Adrm1,
Rps21, Mir3091, Mrgbp, Dido1, Arfgap1, Ppdpf, Prpf6, Rgs19, Pex2, Tpd52, ENSMUSG00000088004, Gm38335, Fabp4, Gm5150, Ythdf3, Nceh1, Mir3092, Pld1, Mynn, Phc3, Pik3ca, Ttc14, Bbs12, Afg2a, Nudt6,
Intu, ENSMUSG00000102715, Maml3, Gm30074, Siah2, 4930593A02Rik, ENSMUSG00000036381, P2ry12, Mbnl1, 4931440P22Rik, ENSMUSG00000103620, Gfm1, Nmd3, Gm24150, 6430573P05Rik, Gm3513, ENSMUSG00000087902, ENSMUSG00000074513, Fbxw7, Fcrl1, 1700113A16Rik, Lmna, ENSMUSG00000104333, Il6ra, Gm42809,
Ltap1, Ubap2l, Gm53012, Slc39a1, Ints3, S100a3, Pogz, Prune1, Setdb1, Mcl1, Fcgr1, ENSMUSG00000087610, Atp1a1, Csde1, Gm25199, Gm43066, Gm15986, Gm15471, Ptpn22, ENSMUSG00000088016, ENSMUSG00000104973, ENSMUSG00000105355, Cttnbp2nl, Ddx20, I830077J02Rik,
Gm43070, Lrif1, Cd53, Rbm15, Strip1, ENSMUSG00000078604, Gm43233, Gstm1, ENSMUSG00000088185, Gm43435, Tmem167b, Gm43097, Eeig2, Dbt, Sass6, Trmt13, Gclm, Gm42994, Snora24, ENSMUSG00000104960, Camk2d, Gm43010, Ap1ar, Gm43653, Gar1,
Mcub, Sec24b, Gm43351, Ube2d3, 4930539J05Rik, Bank1, Gm9408, Ppp3ca, ENSMUSG00000106439, Dapp1, Eif4e, Mir1956, Pdlim5, Gtf2b, Gm24728, Sh3glb1, Clca4b, Ctbs, 4930555A03Rik, ENSMUSG00000085295, Sdcbp, Plekhf2, Dpy19l4, Pdp1, 1700123M08Rik,
ENSMUSG00000085027, Pip4p2, Rmdn1, ENSMUSG00000078772, 4930480G23Rik, Ufl1, Casp8ap2, Akirin2, Slc35a1, C9orf72, ENSMUSG00000084828, Dnaja1, Mir207, Nol6, Gm26049, Dcaf12, Ubap1, Fam219a, Dnai1, Dnajb5, Stoml2, Atosb, Tln1, Creb3, Gba2,
Rgp1, Gne, Stra6l, Ccdc180, Gm568, Col15a1, ENSMUSG00000083735, Klf4, Slc31a2, Slc31a1, Fkbp15, Rgs3, Akna, Tlr4, Rraga, Rps6, Focad, Hacd4, Gm49891, Gm12609, Caap1, Gm12708, Usp1, Jak1, Leprot,
Pde4b, Magoh, Eps15, Ttc39a, Ttc39aos1, Spata6, Mob3c, Gm12951, Mast2, Ipp, Prdx1, Btbd19, Rps8, Gm26330, Snord55, ENSMUSG00000095676, Med8, Szt2, Gm12862, Rlf, Cap1, ENSMUSG00000089588, Macf1, Rragc, Gm12905,
Dnali1, Snip1, Zc3h12a, Stk40, Thrap3, Ago3, Ago1, Psmb2, Zmym6, Yars1, S100pbp, ENSMUSG00000087575, Khdrbs1, ENSMUSG00000073753, Laptm5, Srsf4, Ptafr, Xkr8, ENSMUSG00000081647, Map3k6, Paqr7, Syf2, Mir700, Hmgcl, ENSMUSG00000059291,
C1qc, C1qa, Cdc42, Tmco4, Arhgef10l, 4930515B02Rik, Sdhb, Crocc, Necap2, Fblim1, Plekhm2, Casp9, Pramel12, Dhrs3, Mthfr, Clcn6, ENSMUSG00000084807, ENSMUSG00000082140, Park7, Camta1, Phf13, Klhl21, Gm9768, Gm13645, Kcnab2,
Nadk, Cdk11b, Gm16023, Ube2j2, Dmtf1, Hgf, 5031425E22Rik, Abcb8, Prkag2, 1700096K18Rik, Insig1, Gm26608, Cenpa, Emilin1, Abhd1, Gm9924, Zfp513, Rbks, Babam2, Fosl2, Ppp1cb, Gm43312, Pisd, Prr14l, Nelfa,
Poln, Haus3, Sh3bp2, Nop14, Grk4, Htt, Acox3, Sh3tc1, Tbc1d14, Gm42507, Bod1l, Cpeb2, Gm43020, Lcorl, ENSMUSG00000105459, Anapc4, Gm40304, Pcdh7, 4932441J04Rik, Tbc1d1, C030018K13Rik, Tmem156, Gm43628, Ugdh, Smim14,
Gm43552, ENSMUSG00000107195, Rbm47, Gm26725, Tmem33, Gm40314, Slc30a9, Gm43717, Ociad1, Srd5a3, Aasdh, Ppat, Paics, Gm24524, Utp3, Mob1b, Cox18, Pf4, Cxcl2, Gm19619, Thap6, Rchy1, Nup54, Anxa3, Gm33370,
Gm33100, Hnrnpd, Sec31a, Lin54, ENSMUSG00000088742, Cops4, ENSMUSG00000087786, Wdfy3, ENSMUSG00000106492, Slc10a6, ENSMUSG00000105826, Zfp326, Gm43592, Fbrsl1, Gm42596, Galnt9, Tfip11, ENSMUSG00000085713, Selplg, Srsf9, ENSMUSG00000081282, Prkab1, Wsb2, Slc8b1, Oas3,
Gm43069, Tmem116, Sh2b3, Tctn1, Vps29, Rad9b, P2rx7, P2rx4, Camkk2, Gm43684, Orai1, ENSMUSG00000106555, Rhof, AI480526, 4932422M17Rik, Gm42651, Hcar2, Gm43661, Sbno1, ENSMUSG00000099144, Ncor2, Rabgef1, Sbds, Tyw1, Ncf1,
ENSMUSG00000106691, Gm42731, Ccl24, Ssc4d, Orai2, Prkrip1, Gnb2, Epo, Spacdr, Mepce, Zcwpw1, Zscan21, Trappc14, 6330418K02Rik, C130050O18Rik, Gm42424, Mafk, ENSMUSG00000087248, Amz1, Ap5z1, Rnf216, Cyth3, ENSMUSG00000097287, Bri3, Pdap1,
Bud31, Ptcd1, Cpsf4, Gm15739, Ubl3, Katnal1, Gm15409, ENSMUSG00000108207, Uspl1, Mm2pr, Alox5ap, ENSMUSG00000097321, Coxfa4, St7, Gm42852, Fam3c, Pot1a, Impdh1, Hilpda, Garin1b, Irf5, Tnpo3, Ahcyl2, Lncpint, 2210408F21Rik,
Stmp1, Zc3hav1, Ubn2, Tbxas1, Braf, Agk, Trbv1, Gm38276, Casp2, Tpk1, Gimap6, Gpnmb, Cycs, 5430402O13Rik, Skap2, Gm44077, ENSMUSG00000099068, ENSMUSG00000081872, ENSMUSG00000108060, Znrf2, Kbtbd2, ENSMUSG00000108080, Herc6, Tigd2, Hpgds,
Tnip3, Rmnd5a, ENSMUSG00000108371, Sh2d6, Capg, ENSMUSG00000108264, Gm17034, Nagk, Sfxn5, Cct7, Pradc1, ENSMUSG00000101655, 1600020E01Rik, Gfpt1, ENSMUSG00000108120, Rab43, Isy1, Rab7, Sec61a1, Gm44430, Gm44204, Gm45217, Slc6a6, ENSMUSG00000108574, ENSMUSG00000108185,
Gm20705, Foxp1, ENSMUSG00000088699, Arl8b, Srgap3, Gm44081, Thumpd3, Gm43868, Gm26982, Hrh1, H1f8, Hnrnpf, ENSMUSG00000042087, Kdm5a, Atp6v1e1, Gm16556, C3ar1, Clec4a1, Clec4a3, Clec4b1, Clec4a2, Clec4n, Phb2, Emg1, Ptpn6,
Gm20531, Cops7a, Zfp384, Nop2, Gapdh, ENSMUSG00000030337, Ltbr, Ferry3, Gm43635, ENSMUSG00000056771, BC035044, 2310001H17Rik, Clec12a, Clec7a, Klra2, Gm44182, Gm43982, Gm17089, Gm19434, ENSMUSG00000082691, Emp1, H2aj, ENSMUSG00000105415, Ptpro, Mgst1,
Aebp2, Gm44013, Etnk1, Etfrf1, Dnai7, Stk38l, Ergic2, 4732416N19Rik, Ipo8, 2610017A05Rik, Myadm, Pira12, Lair1, Leng8, D030047H15Rik, Tmem150b, Rpl28, Zfp524, Fiz1, Gm44973, Zfp865, Epn1, Zfp787, Gm45841, Clcn4,
Mir5620, Zfp541, Napa, Dhx34, C5ar2, Ccdc9, Calm3, Dmpk, Opa3, Gm44698, Relb, Apoe, Gm16174, Bcl3, Pvr, ENSMUSG00000090075, Kcnn4, Plaur, Rps19, Arhgef1, Atp1a3, Megf8, Egln2, Snrpa, Actmap,
Sertad1, Pld3, 2310022A10Rik, Akt2, Zfp607b, Plekhg2, Zfp36, Gmfg, Hnrnpl, Gm44702, Map4k1, Eif3k, Psmd8, Kcnk6, Yif1b, Zfp27, Mir7668, Zfp568, Cox7a1, Hcst, Arhgap33, Hpn, Gpi1, Gm12758, ENSMUSG00000086526,
Cebpa, Gm45091, Zfp715, Cd33, Zfp719, Zfp819, ENSMUSG00000108783, 2310002F09Rik, Klk1b11, Gm45135, Nr1h2, Vrk3, Zfp473, Atf5, ENSMUSG00000074141, Nup62, Pnkp, Rps11, Cd37, ENSMUSG00000110350, Plekha4, Ppp1r15a, Sphk2, Rpl18, Tsg101,
Spty2d1, Gm32031, Gm14377, E2f8, Gas2, Cyfip1, Herc2, Gm34121, Gm27252, Tars3, Gm44686, ENSMUSG00000087896, Polg, ENSMUSG00000108599, Arpin, Gm21057, Idh2, ENSMUSG00000108757, Fes, Gm44851, Gm10160, Tm6sf1, Gm45014, Efl1, Saxo2,
Il16, Tlnrd1, Ctsc, Gm44860, Gm44861, Picalm, 2310010J17Rik, Tmem126a, Gm44907, Clns1a, Rsf1os2, Acer3, Gm44507, Arrb1, Slco2b1, ENSMUSG00000053360, Pold3, Ppme1, C2cd3, Ucp2, Gm44545, P2ry6, Arap1, Lamtor1, Tomt,
Rhog, Or51r1, Or52k2, Fhip1b, Arfip2, ENSMUSG00000089847, Gm45799, ENSMUSG00000081911, Rrp8, Ilk, Mrpl17, Tmem41b, Gm23100, Ampd3, Pik3c2a, ENSMUSG00000108461, Gm23229, Lyrm1, Igsf6, Atxn2l, Cln3, Apobr, Nupr1, Ypel3, ENSMUSG00000055323,
Ppp4c, Taok2, Tmem219, Gm21984, Mvp, Maz, ENSMUSG00000064429, Mylpf, Tbc1d10b, Fbrs, Orai3, Stx4a, Kat8, Prss36, Fus, Itgam, ENSMUSG00000108596, Itgax, Gm44850, Zfp696, Bag3, Inpp5f, Bnip3, Pwwp2b, Inpp5a,
Echs1, Pgghg, Ifitm6, Taldo1, Tspan4, Chid1, Ctsd, Tnni2, Tssc4, LTO1, Bc1, Tpcn2, Pnpla6, ENSMUSG00000096957, Gm45555, Ank1, Erlin2, Rab11fip1, Eif4ebp1, Tti2, Snord13, Gsr, Gtf2e2, ENSMUSG00000110178, ENSMUSG00000110015,
Msr1, B430010I23Rik, Gm16192, ENSMUSG00000085672, Lrp2bp, Ankrd37, Irf2, Gm16675, Cdkn2aip, Tmem192, Gm45242, Marchf1, Zfp868, Ndufa13, Gatad2a, Homer3, Gm45546, Lrrc25, Mast3, Slc35e1, ENSMUSG00000097000, Gm30329, Mmaa, ENSMUSG00000097174, Gm8077,
Usp38, Scoc, Gm45778, Mir8111, ENSMUSG00000003812, Tnpo2, Snx20, Gm45640, Nup93, Cmtm3, Ciao2b, Cbfb, Matcap1, ENSMUSG00000110611, Dpep2, Slc7a6os, Prmt7, ENSMUSG00000054069, Sntb2, Cog8, Nip7, Nfat5, Txnl4b, Dhx38, Zfp821,
Ap1g1, Phlpp2, Gm17344, Mir1957b, Znrf1, 1700030J22Rik, Cmip, Osgin1, Gm38379, Mir7687, ENSMUSG00000104484, ENSMUSG00000097812, Zc3h18, Cdt1, Ankrd11, 2810013P06Rik, Tsnax, Gm16237, Gm26759, Gm45805, Tomm20, Gm45746, Casp1, Mmp8, Tmem123,
Birc2, Birc3, Mtmr2, Chordc1, Zfp317, Ppan, Tyk2, Cdc37, Cdkn2d, AB124611, Ldlr, ENSMUSG00000097155, Herpud2, Gm29642, Gm27201, Srpra, Foxred1, Or8g2, Gm48127, Gramd1b, Gm16096, Cbl, Nlrx1, Gm47230, Jaml,
Gm47596, Zpr1, Usp28, Bco2, Il18, Psma4, AY074887, Gm37842, Hmg20a, Peak1, Snupn, Neil1, Prmt2ip, Cox5a, Clk3, Arid3b, Stoml1, Adpgk, Pkm, Myo9a, Senp8, Lrrc49, Kif23, Fem1b, Dennd4a,
Dpp8, Parp16, ENSMUSG00000095738, Spg21, Gm17749, Ciao2a, Anxa2, Rnf111, Adam10, Tcf12, Ccpg1, Pierce2, Atosa, Myo5a, Mapk6, 4933433G15Rik, Cgas, Eef1a1, Slc17a5, Cdc50a, 4930429F24Rik, Cyb5r4, Snx14, Bcl2a1d, Gm37560,
Gm17944, Morf4l1, Gm29395, U2surp, Gm28424, Atp1b3, Cep70, Gm38327, Trf, Aste1, Nek11, Ppm1m, Tlr9, Tex264, Dcaf1, Hemk1, Rassf1, Naa80, Uba7, Gpx1, Gm37401, Klhdc8b, Ccdc71, Arih2, Slc25a20,
Shisa5, Trex1, Map4, Ptpn23, Nbeal2, Prss50, Lrrfip2, Ubp1, Cnot10, Cmtm7, Tgfbr2, Oxsr1, Slc22a14, Eif1b, D830035M03Rik, 5830454E08Rik, Gm47097, Ss18l2, Abhd5, Gm2774, Ccr1, Ppp2r3d, Tfe3, Gm14493, Gm14636,
ENSMUSG00000082855, Cfp, Wdr44, Hprt1, F8a, Flna, Fam50a, Ikbkg, Las1l, Mir223hg, Ogt, Jpx, ENSMUSG00000099189, Atp7a, Tlr13, Cysltr1, ENSMUSG00000081395, P2ry10b, Diaph2, Gla, Hnrnph2, Tsc22d3, ENSMUSG00000077743, Rps6ka3, Sh3kbp1,
Ap1s2, Tlr8, Gm15261, Mrpl15, Lypla1, Gm37988, Atp6v1h, Rb1cc1, ENSMUSG00000090031, Vcpip1, Gm39590, Snhg6, Tram1, Gm28095, Stau2, Ube2w, Gm38342, Eloc, D030040B21Rik, Ly96, Tram2, Gm28287, Ptp4a1, Prim2, 1700001G17Rik,
Zfp451, Ptpn18, ENSMUSG00000100280, ENSMUSG00000101223, Gm37127, Plekhb2, Kansl3, Cnnm4, Sema4c, Actr1b, Tmem131, Mgat4a, Tsga10, Gm26805, Rpl31, Gm37347, ENSMUSG00000099576, Ercc5, ENSMUSG00000084817, Nabp1, Gm37535, Myo1b, Stat1, Nab1, Nemp2,
Osgepl1, Stk17b, Mir7681, Coq10b, ENSMUSG00000103030, Mob4, Aox1, Ppil3, Nif3l1, Cflar, Gm37760, Stradb, Trak2, ENSMUSG00000089093, Gm26287, Fam117b, Cyp20a1, Abi2, Nrp2, ENSMUSG00000086836, Gm28818, ENSMUSG00000094655, ENSMUSG00000093843, Gm37931, Ctdsp1,
Cnot9, Usp37, Zfand2b, Glb1l, Stk16, Dnajb2, Stk11ip, Sp110, Gm16094, A630001G21Rik, Mir8096, Itm2c, Armc9, Ptma, Inpp5d, Atg16l1, Ugt1a6a, Glrp1, Arl4c, Cops8, Hes6, Per2, Ndufa10, Capn10, Hdlbp,
Gm28536, Pdcd1, Gin1, Ppip5k2, Gm28404, Relch, Pign, Bcl2, Serpinb8, Clasp1, Rnu4atac, ENSMUSG00000107722, Gm29454, Ralb, Gm27184, Tmem185b, Tmem37, Ccdc93, Ddx18, Mapkapk2, Rassf5, Gm37954, Srgap2, Fam72a, Elk4,
Dstyk, Snrpe, Gm37368, Atp2b4, Ppfia4, Cyb5r1, Rabif, ENSMUSG00000096712, Ptpn7, Ptprv, Arl8a, Nav1, Csrp1, Kif21b, Gm15850, Camsap2, Gm26979, Ptprc, Gm37045, Cfh, Cdc73, Rgs2, Rgs1, Ptgs2, Ptgs2os,
Ivns1abp, ENSMUSG00000100954, Swt1, Trmt1l, Arpc5, Rgl1, ENSMUSG00000079138, Dhx9, C230024C17Rik, Gm29291, A830008E24Rik, 4930452N14Rik, 4930532M18Rik, Gm29282, Mr1, Stx6, Xpr1, Acbd6, Cep350, ENSMUSG00000102833, Soat1, Gm37731, Cacybp, 4933417C20Rik, Zbtb37,
Gas5, Gm26224, Gm22489, Suco, Vamp4, Prrc2c, Sft2d2, Tiprl, Gm18407, ENSMUSG00000103242, Pogk, Gm37904, Gm37982, Tmco1, Sh2d1b1, ENSMUSG00000089838, Fcgr4, ENSMUSG00000099119, Tomm40l, Fcer1g, Ndufs2, ENSMUSG00000103983, Usf1, Ly9, Cd84

Transcription factor: Smad3 (SMAD family member 3)
